Organism: Mus musculus
Source: Gene Ontology annotations
Aspect: molecular function
Evidence codes: IPI physical interaction; ISO sequence orthology

Genes annotated directly (2):
- Ifnar2: enables, ISO
- Ifnar1: enables, IPI with Ifnb1 PMID:23872679

GO term: type I interferon binding
Binding to a type I interferon. Type I interferons include the interferon-alpha, beta, delta, epsilon, zeta, kappa, tau, and omega gene families.
Identifier: GO:0019962
Synonyms: type I IFN binding
Parent terms: is a interferon binding
